response to unfolded protein (GO:0006986)
Caenorhabditis elegans, WormEnrichr library GO Biological Process GeneRIF

Set type: genes linked to the term through PubMed papers that mention both

Genes (66):
abu-11, agl-1, apy-1, arrd-1, atf-4, atfs-1, cdc-48.1, ced-1, chn-1, clk-1, clpp-1, cox-5B, crt-1, daf-12, daf-16, daf-28, daf-7, dlk-1, F33D11.1, fahd-1, fmo-2, gas-1, gcn-2, glr-1, glr-2,
glr-5, haf-1, hif-1, hlh-30, hpl-2, hsp-3, hsp-4, hut-1, ire-1, isp-1, jamp-1, jmjd-1.2, jmjd-3.1, mdt-15, mev-1, mir-233, miro-1, nduf-7, nlp-29, nuo-6, octr-1, pat-3, pek-1, pept-1, pmk-3,
rnf-121, rtcb-1, sek-3, sel-11, sir-2.1, skn-1, slc-25A37, spg-7, sqrd-1, stim-1, tald-1, tdp-1, ufd-2, unc-45, unc-6, xbp-1
